# familial isolated hypoparathyroidism

Organism: Homo sapiens
Source: Alliance of Genome Resources disease annotations
Evidence codes: IAGP association of genotype and phenotype

A hypoparathyroidism characterized by by abnormal calcium metabolism causing hypocalcemia due to insufficient serum levels of bioactive parathormone (PTH), without other endocrine disorders or developmental defects.

Associated genes (1):
- PTH (parathyroid hormone): implicated, IAGP PMID:2212001; IAGP PMID:1302009

Further genes annotated to more specific terms (1):
GCM2

Identifier: DOID:0111387
Synonyms: FIH
Parent terms: is a hypoparathyroidism
Child terms with annotated genes: familial isolated hypoparathyroidism 1 (1); familial isolated hypoparathyroidism 2 (1)
